Organism: Drosophila melanogaster
Source: FlyEnrichr library GO Biological Process GeneRIF Predicted zscore
Set type: genes predicted for the term from their co-expression with genes already linked to it

Genes (132):
- Acam (Androcam)
- ACC (Acetyl-CoA carboxylase)
- Acer (Angiotensin-converting enzyme-related)
- Acsl (Acyl-CoA synthetase long-chain)
- Alas (Aminolevulinate synthase)
- Aldh (Aldehyde dehydrogenase)
- ALiX (ALG-2 interacting protein X)
- atl (atlastin)
- ATP7 (ATP7)
- bb8 (big bubble 8)
- betaTub85D (beta-Tubulin at 85D)
- betaTub97EF (beta-Tubulin at 97EF)
- capu (cappuccino)
- Cdlc2 (Cytoplasmic dynein light chain 2)
- CG10298 (uncharacterized protein)
- CG14740 (uncharacterized protein)
- CG33791 (uncharacterized protein)
- CG6178 (uncharacterized protein)
- chb (chromosome bows)
- CLIP-190 (Cytoplasmic linker protein 190)
- cmb (combover)
- cry (cryptochrome)
- CSN1a (COP9 signalosome subunit 1a)
- Cul3 (Cullin 3)
- CYLD (Cylindromatosis)
- Cyt-b5 (Cytochrome b5)
- D2hgdh (D-2-hydroxyglutaric acid dehydrogenase)
- speck (speck)
- Desat1 (Desaturase 1)
- Diap2 (Death-associated inhibitor of apoptosis 2)
- Drp1 (Dynamin related protein 1)
- Duba (Deubiquitinating enzyme A)
- eas (easily shocked)
- Eno (Enolase)
- Erk7 (Extracellularly regulated kinase 7)
- Est-6 (Esterase 6)
- exu (exuperantia)
- fbl (fumble)
- Fhos (Formin homology 2 domain containing)
- Fmo-2 (Flavin-containing monooxygenase 2)
- Gba1b (Glucocerebrosidase 1b)
- Gk1 (Glycerol kinase 1)
- Gnmt (Glycine N-methyltransferase)
- Gpdh1 (Glycerol-3-phosphate dehydrogenase 1)
- Gpo1 (Glycerophosphate oxidase 1)
- Gtpx (Glutathione peroxidase homolog with thioredoxin peroxidase activity)
- HDAC6 (Histone deacetylase 6)
- hmw (hemingway)
- Hsp60C (Heat shock protein 60C)
- Idh (Isocitrate dehydrogenase)
- Indy (I'm not dead yet)
- IscU (Iron-sulfur cluster assembly enzyme)
- jar (jaguar)
- kermit (kermit)
- Klp59C (Kinesin-like protein at 59C)
- Klp59D (Kinesin-like protein at 59D)
- knon (knotted onions)
- Lkb1 (Lkb1 kinase)
- lobo (lost boys)
- loqs (loquacious)
- Lpin (Lipin)
- LpR1 (Lipophorin receptor 1)
- Lsd-1 (Lipid storage droplet-1)
- mAcon1 (Mitochondrial aconitase 1)
- MCPH1 (Microcephalin)
- Men (Malic enzyme)
- Mfe2 (peroxisomal Multifunctional enzyme type 2)
- mfrn (mitoferrin)
- Mhc (Myosin heavy chain)
- mib2 (mind bomb 2)
- mil (milkah)
- mino (minotaur)
- Miro (Mitochondrial Rho)
- Mlp84B (Muscle LIM protein at 84B)
- mlt (mulet)
- modSP (modular serine protease)
- Mpc1 (Mitochondrial pyruvate carrier)
- Mst77F (Male-specific transcript 77F)
- Mtpbeta (Mitochondrial trifunctional protein beta subunit)
- mxt (mextli)
- nec (necrotic)
- Nep4 (Neprilysin 4)
- Nha2 (Na[+]/H[+] hydrogen antiporter 2)
- Npl4 (Nuclear protein localization 4)
- orb2 (orb2)
- Pcmt (Protein-L-isoaspartate (D-aspartate) O-methyltransferase)
- Pcyt2 (Phosphocholine cytidylyltransferase 2)
- PGRP-LC (Peptidoglycan recognition protein LC)
- Pi4KIIalpha (Phosphatidylinositol 4-kinase II alpha)
- Pink1 (PTEN-induced putative kinase 1)
- Pkd2 (Polycystic kidney disease 2)
- Prosalpha6T (Proteasome alpha6 subunit, Testis-specific)
- ProtB (Protamine B)
- pug (pugilist)
- ref(2)P (refractory to sigma P)
- RFeSP (Rieske iron-sulfur protein)
- Rhau (RHAU helicase)
- rho-7 (rhomboid-7)
- Rim2 (Replication in mitochondria 2)
- Root (Rootletin)
- Sac1 (Sac1 phosphatase)
- sals (sarcomere length short)
- Scsalpha1 (Succinyl-coenzyme A synthetase alpha subunit 1)
- SdhB (Succinate dehydrogenase, subunit B (iron-sulfur))
- SERCA (Sarco/endoplasmic reticulum Ca(2+)-ATPase)
- Shmt (Serine hydroxymethyl transferase)
- smp-30 (Senescence marker protein-30)
- Sod1 (Superoxide dismutase 1)
- Sod2 (Superoxide dismutase 2 (Mn))
- SPE (Spatzle-Processing Enzyme)
- Spn42Da (Serpin 42Da)
- Spn42Dd (Serpin 42Dd)
- Srpk79D (Serine-arginine protein kinase at 79D)
- Strip (Striatin interacting protein)
- Strn-Mlck (Stretchin-Mlck)
- sws (swiss cheese)
- Taz (Tafazzin)
- Thor (thor)
- Tps1 (Trehalose-6-phosphate synthase 1)
- twin (twin)
- Ubi-p63E (Ubiquitin-63E)
- Ucp4C (Uncoupling protein 4C)
- up (upheld)
- Usp47 (Ubiquitin specific protease 47)
- vis (vismay)
- wash (washout)
- wdp (windpipe)
- whd (withered)
- wupA (wings up A)
- yuri (yuri gagarin)
- Zasp52 (Z band alternatively spliced PDZ-motif protein 52)
- Zasp66 (Z band alternatively spliced PDZ-motif protein 66)

Gene list: mitochondrial unfolded protein response (GO:0034514)
